Organism: Rattus norvegicus
Source: Rat Genome Database disease ontology annotations
Evidence codes: ISO sequence orthology

Genes annotated directly (1):
- Plcb4 (phospholipase C, beta 4): ISO from OMIM; ISO from ClinVar PMID:22560091

Disease: Auriculocondylar Syndrome 2
Identifier: DOID:9006036
Synonyms: ARCND2; PLCB4-RELATED CONDITION
Parent terms: is a Auriculocondylar Syndrome
